normal transcription regulatory region sequence-specific DNA binding
Schizosaccharomyces pombe, PomBase single-locus phenotype annotations

A molecular function phenotype in which occurrence of DNA binding at a transcription regulatory region by a gene product is normal (i.e. indistinguishable from wild type). The relevant gene product may be encoded by the mutated gene, or by a different gene.

Identifier: FYPO:0007382
Synonyms: normal sequence-specific DNA binding at transcription regulatory region; normal transcription regulatory region binding
Parent terms: is a normal DNA binding
Child terms with annotated genes: normal transcription regulatory region sequence-specific DNA binding during cellular response to phosphate starvation (1)

Genes whose perturbation gives this phenotype (1):
- atf1 (Atf-CREB family transcription factor Atf1): atf1-7M (amino_acid_mutation, Not assayed or wild type, Chromatin immunoprecipitation experiment) PMID:28652406; atf1-7D (amino_acid_mutation, Not assayed or wild type, Chromatin immunoprecipitation experiment) PMID:28652406

Further genes annotated to more specific terms (1):
csk1
